Gene set: HYPERTRICHOSIS, CONGENITAL GENERALIZED
Species: Homo sapiens
Database: Enrichr library DisGeNET
Set type: genes associated with a disease
Resource: https://www.disgenet.org

Genes (15):
POLD1, SLC5A5, BRD2, ERBB2, CDK1, ABCC9, IGF1, CCND1, FGFR1, BDNF, FGF13, HTC2, GDNF, BRCA1, SOX3
